Phenotype: normal primary amine oxidase activity
Species: Schizosaccharomyces pombe
Database: PomBase single-locus phenotype annotations
Description: A molecular function phenotype in which the observed rate of a primary amine oxidase activity is normal (i.e. indistinguishable from wild type).
Identifier: FYPO:0004041
Parent terms: is a normal catalytic activity

Genes whose perturbation gives this phenotype (4):
- cao1 (Cu(2+) amine oxidase Cao1): cao1-H621A (amino_acid_mutation, Not assayed or wild type, Enzyme assay data) PMID:18723604
- ccc2 (Cu(2+) transporting ATPase Ccc2): ccc2delta (deletion, Enzyme assay data) PMID:18723604
- ccs1 (superoxide dismutase Cu chaperone Ccs1): ccs1delta (deletion, Enzyme assay data) PMID:18723604
- cox17 (cytochrome C oxidase copper chaperone Cox17): cox17delta (deletion, Enzyme assay data) PMID:18723604
